Gene set: NCI-H847
Species: Homo sapiens
Database: Harmonizome dataset COSMIC Cell Line Gene Mutation Profiles
Description: disease: carcinoma; classic small cell lung cancer (lung primary) (Cell Line Ontology, CLO_0008123)
Set type: cell line
Association: gene-cell line associations by mutation of gene in cell line
Measurement: gene mutation by data aggregation

Genes (425):
ACSM2B, MICAL1, PLXNC1, MAMSTR, OR14A2, TCF20, HAUS2, VCAM1, HERC1, SYNPO, TENM1, PCSK1, ZNF296, NT5DC2, APOB, FAM234B, TECTB, ADAMTSL1, TRIOBP, CDK5RAP2, ANGPT4, TRIM49, MAP2K7, PPP1R42, LRRC7,
TBXAS1, TLR1, PSG11, RPS21, TTN, PTEN, XPO5, ASTN1, ZNF507, RAD21L1, ZNF805, BPI, DNASE2B, ADCK5, COL14A1, GPR39, LGALS8, SLC25A13, LRRC3, CSMD1, HPS6, DCBLD2, DHFR, VNN2, YLPM1,
IFFO2, ZNF571, OR5D16, PRR23A, TAF1D, ARNT2, OTOGL, MUC19, SLC6A20, MEI1, ARHGEF25, POF1B, GALNT2, ADAMDEC1, CCKBR, PIGC, AEBP1, SNX21, ZNF354B, PNPLA7, SLC20A2, OR10J3, F2R, ZNF831, ADAM19,
THNSL2, ZXDA, NLRC4, DSCAML1, OMG, GPR25, KCND3, PDILT, OR4N2, LARP1, GRIN2A, ASB12, FCRL1, OBSCN, TMEM175, VPS13B, ITIH5, PRUNE2, ACTG1, ADCY1, SPTA1, CYP7A1, CCDC77, ITPR1, QSOX1,
DOCK2, DNAH9, CROCC, LRRTM2, DCST2, CCL25, WDR87, PDCD6, ZNF208, VN1R4, PLEKHH1, DCBLD1, HTT, SLITRK3, WIF1, MYL2, ANK2, DMXL1, DPF3, GRIA4, COL12A1, HGFAC, C9, MYH10, KIF13A,
HOOK2, LSR, RRP1B, TAS2R39, S100PBP, SLC26A7, VMP1, GABBR1, CCDC39, TNR, SLC22A14, ICE1, DCC, ZNF675, ATAD3C, EHHADH, TULP3, HRNR, KDM5A, ADGRB1, KIAA1217, FOXP3, CYP26A1, LBP, RRH,
GRIN3A, MUC16, KRTAP21-3, MUC12, STK11IP, FAM135B, PHF24, TP53, DPYD, OR6V1, GDPD3, ERBIN, COBLL1, GRAMD2B, HPD, GPR149, WNT6, WRN, TSPEAR, FNDC9, SSR2, LNPEP, COL11A1, IL12RB1, TECTA,
POLR2G, TRMT10A, IGF2R, HYDIN, CFAP46, GABARAPL1, ABHD6, GOPC, PPP2R2C, INPP5J, MAP3K4, KTN1, TAL1, PDE10A, NFASC, ATP6V1C2, SLC5A1, L2HGDH, AFF4, DEPDC1, SLC49A3, LRP1B, ZC3H13, COL27A1, RBM47,
POLR1A, TLN1, KLF4, SLC31A1, CDH18, UBE2O, RB1, SLC6A18, LRRC2, ELFN2, TOR3A, AKR1C1, GDF5-AS1, FUBP1, TAF1, PSG1, DISC1, WDR62, SQLE, DHRS2, ZNF638, DCHS2, DHX34, DNAH6, GPR151,
TMTC4, KLHL13, HLA-DPA1, COL10A1, FGA, ZIC4, ST6GAL1, FOLH1B, ALPP, SCN2A, USP9X, TRAK1, MUC4, PARP4, HSD17B6, SLC2A2, SLC9A4, LTBP2, MTMR8, IFI44L, SYNGR2, IQUB, NLRP4, TSHZ1, EXOSC2,
HCN1, LAMB3, RAD50, METAP1, MRPS31, CFAP52, TNXB, TCP10L2, NT5C3A, MYH3, GPR132, EPHX4, GOLGA2, TMEM78, SLC5A9, EARS2, ZNF772, MAST3, ANKRD27, ZSWIM6, MKNK2, NUP210L, HAPLN1, PCK1, OTOP2,
ZNF112, DYSF, NRG3, ZNF496, USP26, NCAPH, TCF15, CMYA5, XIRP2, VWF, PCBP1, ADAMTS5, XDH, BPGM, CDX1, PBXIP1, TGM3, PCDH12, EFTUD2, GABRA5, KCNG2, CEACAM18, ZNF696, CFAP65, PAXBP1,
TMEM178A, ZNF546, H2AJ, ZNF43, HOXB2, BSPRY, ZNF444, CDHR1, TONSL, BRCA1, MBTPS1, ICAM3, PRDM9, PUM1, OR10X1, CTSK, GFI1, ZNF592, MAPKAP1, PCDHGB3, ME2, AKR7L, CACNA1H, SPON2, TOR1B,
CYP2C8, DEFB116, SYNM, SCG5, ADGRL2, ARHGAP45, MRM1, NUP214, ZMAT1, PCDH17, LAPTM5, ADAM23, CCDC40, ESPNL, FOXO1, FBH1, MXI1, RIPOR2, ACAT2, FAM187B, KRT84, SRRM4, ABCA9, DEFB112, PLXNB2,
OR2J2, DST, ANKRD6, LILRB4, SLC28A3, KIF2B, ILKAP, NOTO, PRKCG, SCN9A, SLC6A14, FMN2, C4BPA, CEP135, PARP15, UXS1, HBP1, CCKAR, SLC27A4, TENT5A, RNF10, MBD1, UNC5C, TSSK6, SYNGR4,
CELF5, MBD6, ATG14, NOTCH4, GDF5, TMEM171, OR5M9, KCNT1, DNAH12, ARHGAP27, CCDC85A, CSMD3, HSPH1, TYMS, SCN1A, ABCA6, ARHGEF17, POLD1, ADGRG3, WDR64, SCN10A, ZNF234, KCNA10, CMIP, HOOK3,
PDE4A, CYP4F22, SCTR, SNX27, SIRT5, RP1L1, ARL11, METTL5, NFE2L1, CIC, TMEM79, TMPRSS15, SHKBP1, ADGRV1, GLS, VTN, EYS, ULK1, OR7A2P, SHANK1, BIN2, PLCE1, IRF3, PHF3, SLC22A7
